Organism: Homo sapiens
Source: DSigDB
Evidence: text mining of abstracts

Genes named with it (1):
- PPARG (peroxisome proliferator activated receptor gamma): PMID 20086036, 20221904, 19906781, 19884280, 20505521

Compound: GW9662
